# Atrial Pressure

Organism: Homo sapiens
Source: Enrichr library PhenGenI Association 2021
Set type: genes mapped to variants associated with a trait
Resource: https://www.ncbi.nlm.nih.gov/gap/phegeni

Genes (53):
VN1R66P, UGT2B27P, LMO4, D21S2088E, LINC02914, TPD52L3, CBLN1, LINC01550, GRP, DISP3, MYO18B, LSP1P3, LINC01163, KTN1-AS1, NMTRL-TAA2-1, PURPL, KLF8P1, RIPOR2, RNA5SP189, RPSAP23, MGMT, EXT2, KTN1, MSANTD2P1, SLCO3A1,
LSM1P1, UGT2A3, SLC7A2, RBM22P12, TENM2, ACCS, FREM1, TLR2, ARMC3, SLC6A6, CCT6B, PLXNC1, RPL31P42, FAM107B, TMEM132E, RNF175, BCAT1, ZNF765, CREBL2, ALX4, WDR45P1, TRY-GTA12-1, RPL36AP10, SEC11C, IL33,
EFNA5, UBE2V2P3, RPL13AP3
